Organism: Mus musculus
Source: singleCellBase
Tissue: Olfactory bulb

Markers, PMID 30517858 (1):
Gfap

Cell type: Astrocytes, Olfactory bulb
Papers: Single-Cell RNA-Seq of Mouse Olfactory Bulb Reveals Cellular Heterogeneity and Activity-Dependent Molecular Census of Adult-Born Neurons
